Organism: Homo sapiens
Source: miEAA, NPInter mature

microRNAs (118):
- hsa-miR-4313
- hsa-miR-3174
- hsa-miR-101-3p
- hsa-miR-671-3p
- hsa-miR-153-3p
- hsa-miR-187-3p
- hsa-miR-548k
- hsa-miR-483-3p
- hsa-miR-550a-3p
- hsa-miR-548n
- hsa-miR-548t-5p
- hsa-miR-200c-3p
- hsa-miR-26a-2-3p
- hsa-miR-526b-3p
- hsa-miR-603
- hsa-miR-367-3p
- hsa-miR-128-3p
- hsa-miR-4277
- hsa-miR-1976
- hsa-miR-217-5p
- hsa-miR-221-3p
- hsa-miR-3065-3p
- hsa-miR-448
- hsa-miR-548c-3p
- hsa-miR-3148
- hsa-miR-655-3p
- hsa-miR-625-3p
- hsa-miR-1470
- hsa-miR-548a-5p
- hsa-miR-30b-3p
- hsa-miR-223-3p
- hsa-miR-4282
- hsa-miR-1202
- hsa-miR-1275
- hsa-miR-936
- hsa-miR-183-3p
- hsa-miR-18a-3p
- hsa-miR-1245a
- hsa-miR-199a-3p
- hsa-miR-22-3p
- hsa-miR-212-3p
- hsa-miR-193a-3p
- hsa-miR-4271
- hsa-miR-141-3p
- hsa-miR-3168
- hsa-miR-1207-3p
- hsa-miR-495-3p
- hsa-miR-374c-5p
- hsa-miR-1278
- hsa-miR-26b-3p
- hsa-miR-7-2-3p
- hsa-miR-1297
- hsa-miR-383-5p
- hsa-miR-30d-3p
- hsa-miR-875-3p
- hsa-miR-559
- hsa-miR-496
- hsa-miR-92a-1-5p
- hsa-miR-3129-5p
- hsa-miR-921
- hsa-miR-670-3p
- hsa-miR-3194-5p
- hsa-miR-497-3p
- hsa-miR-630
- hsa-miR-545-3p
- hsa-miR-33b-3p
- hsa-miR-32-3p
- hsa-miR-34b-3p
- hsa-miR-222-3p
- hsa-miR-1914-3p
- hsa-miR-30e-3p
- hsa-miR-429
- hsa-miR-302a-3p
- hsa-miR-25-3p
- hsa-miR-1264
- hsa-miR-548w
- hsa-miR-548b-3p
- hsa-miR-363-3p
- hsa-miR-1912-3p
- hsa-miR-17-3p
- hsa-miR-4328
- hsa-miR-548l
- hsa-miR-664a-3p
- hsa-miR-30c-1-3p
- hsa-miR-137-3p
- hsa-miR-1228-3p
- hsa-miR-2115-3p
- hsa-miR-548m
- hsa-miR-4267
- hsa-miR-16-2-3p
- hsa-miR-133b
- hsa-miR-1208
- hsa-miR-1279
- hsa-miR-556-3p
- hsa-miR-2114-3p
- hsa-miR-548d-3p
- hsa-miR-548v
- hsa-miR-4312
- hsa-miR-432-3p
- hsa-miR-133a-3p
- hsa-miR-139-3p
- hsa-miR-96-3p
- hsa-miR-132-3p
- hsa-miR-195-3p
- hsa-miR-548h-5p
- hsa-miR-140-3p
- hsa-miR-504-5p
- hsa-miR-615-3p
- hsa-miR-802
- hsa-miR-518c-3p
- hsa-miR-199b-3p
- hsa-miR-548j-5p
- hsa-miR-433-3p
- hsa-miR-30a-3p
- hsa-miR-92b-3p
- hsa-miR-744-3p
- hsa-miR-200b-3p
- hsa-miR-1206

microRNA set: DDIT4
